# positive regulation of microglial cell mediated cytotoxicity

Organism: Sus scrofa
Source: Gene Ontology annotations
Aspect: biological process
Evidence codes: IEA electronic annotation

Any process that activates or increases the frequency, rate or extent of microglial cell mediated cytotoxicity.

Genes annotated directly (2):
- STAP1 (signal transducing adaptor family member 1): involved in, IEA
- TYROBP (transmembrane immune signaling adaptor TYROBP): involved in, IEA

Identifier: GO:1904151
Synonyms: up regulation of microglial cell mediated cytotoxicity; up-regulation of microglial cell mediated cytotoxicity; upregulation of microglial cell mediated cytotoxicity
Parent terms: is a positive regulation of leukocyte mediated cytotoxicity; is a positive regulation of myeloid leukocyte mediated immunity; is a regulation of microglial cell mediated cytotoxicity
Regulates: positively regulates microglial cell mediated cytotoxicity
